MUCL1 (Homo sapiens): relations recorded in curated interaction databases

MUCL1 interacts with ARHGAP36 (IntAct/BioGRID) [PMID 28514442, 33961781]; ARL13B (IntAct/BioGRID) [PMID 32296183]; ATP2B2 (IntAct/BioGRID) [PMID 28514442, 33961781]; CCL23 (BioGRID) [PMID 26186194]; CEP72 (BioGRID) [PMID 33961781]; CYLD (BioGRID) [PMID 27591049]; CYP4F8 (BioGRID) [PMID 33961781]; DHX57 (IntAct/BioGRID) [PMID 28514442, 33961781]; EMC4 (IntAct/BioGRID) [PMID 28514442, 33961781]; ERBB2 (IntAct/BioGRID) [PMID 25640309]; ESR2 (BioGRID) [PMID 29509190]; GARRE1 (IntAct/BioGRID) [PMID 28514442, 33961781]; HEXIM2 (BioGRID) [PMID 33961781]; HVCN1 (IntAct/BioGRID) [PMID 26186194, 28514442]; MLH1 (BioGRID) [PMID 33961781]; MPPE1 (BioGRID) [PMID 26186194]; MTHFD2L (BioGRID) [PMID 33961781]; OR1E1 (BioGRID) [PMID 33961781]; PDIA5 (IntAct/BioGRID) [PMID 28514442, 33961781]; PTCH1 (BioGRID) [PMID 26186194, 33961781]; RNASE13 (BioGRID) [PMID 26186194]; RNLS (IntAct) [PMID 30456273]; SCGB1D1 (BioGRID) [PMID 33961781]; SEPTIN8 (BioGRID) [PMID 35271311]; SLC38A6 (BioGRID) [PMID 26186194, 33961781].
MUCL1 interacts with SPACA9 (IntAct/BioGRID) [PMID 26186194, 28514442, 33961781]; TLR1 (BioGRID) [PMID 33961781]; ZBTB1 (BioGRID) [PMID 24657165]; ZNF451 (BioGRID) [PMID 33961781].